ZNF619 (zinc finger protein 619)
Homo sapiens, ChEA3, ARCHS4 co-expression library

Content: the 300 genes whose expression follows the factor's most closely across public RNA-seq samples

Co-expressed genes (300):
HCAR1, ZNF713, TCF23, CA5A, PKD1L2, FAM221A, AP4S1, ZBTB8B, NPFFR1, ZNF793, C5AR2, OR7D2, TSLIG3C, ZNF556, ZNF774, CCDC122, TMEM266, OLA1P3, ADGRD2, KIR3DX1, MPV17L, TRIM73, MORN3, SPATA6L, MCF2L2,
F2RL3, FOXL2NB, LRRC57, PPP5D1P, ZNF891, AMD1P4, ZBTB8A, TMEM105, MOGAT3, TLCD2, CYP27C1, WTIP, ACOT11, TMEM213, BCAS4, TCAF2, PCDHA4, ZNF716, ZNF554, HTN1, P2RX5-TAX1BP3, CATSPERG, SLFN12L, ZNF665, ASPA,
ACBD7, TMC2, OPA3, FAM227A, GABPB2, NMNAT1, CCDC38, ZNF850, PDCD6IPP2, USHBP1, TMEM236, PSPN, IZUMO2, ZNF674, PCBD2, GTF2IP7, KIF6, CFAP69, PCDHGA8, PRR19, KCTD19, GTF2IRD2, ABCA9, HELB, PDE4C,
INO80C, SLC35E3, RILPL1, ATP1A4, PDZD7, ZNF8, LHFPL5, ZNF490, TCEANC2, FAM228B, TAF8, NUGGC, CFAP92, SLC26A8, CA5B, ZNF70, SLC52A1, PLA2G4C, CNR2, PCDHB1, CABP4, ZNF383, NXNL2, SLC14A2, ZNF431,
PCDHGA6, CCDC30, EPPIN, GSTO2, PLEKHD1, PTGR2, SH2D3A, OPRD1, AKR1B15, MRPS17P1, LRRC74B, GALR1, HYKK, CCDC125, SLC36A2, CYB5R5, ZNF385C, RPS6KA5, PXMP4, TOGARAM2, ZNF506, TPTE2P2, LRRC36, ZNF382, ZNF785,
CATIP, LINC02210, GNB1, CCDC169, TIGD1, STMND1, MAS1, TRIM72, PGBD4, ASB18, TMEM212, U2AF2, TPH2, PCDHA9, ATXN7L3, EFCAB12, UQCRHL, ANKS4B, SLC9A4, TSPAN10, RHBG, KIAA2012, DAPK2, TMEM192, ACOXL,
CFAP221, NCMAP, CATSPERB, GYG2P1, WFDC1, POU5F2, PROSER3, DMAC2L, FBXO48, ZNF829, WHAMMP3, TFAP4, POLN, ZBTB3, NOS1, CYSLTR1, AGO3, NICN1, RDH13, NFE2L1, GEMIN6, ASB3, SHISA9, ZNF442, SLC25A16,
IDO2, XPNPEP3, ZNF562, ZNF101, RGPD5, CNKSR3, ZNF445, ANKLE1, LRRD1, STPG1, CLN3, CCNB3P1, SNX29P2, FBXW10, CEACAM22P, ZNF835, TERB1, ZNF843, RAD51D, APH1A, ZDHHC15, METTL21A, MTO1, SPIRE2, GLIPR1L2,
FER1L5, KCNV1, EYS, NACC1, SFXN2, VENTXP4, ZNF675, FUT1, EFCAB3, ABHD1, LDHAL6CP, HERC2P8, RASGRP3, ZNF26, PTGES3L, HERC2P5, SLC25A45, ARF3, ARSG, ZNF99, PDE11A, RNF222, HRH4, MKRN9P, DAND5,
DNAJC24, GK5, TMEM68, NELFB, FAAP24, SLC27A5, CLN5, XKR9, CRYBB2P1, DRC8, GANAB, DELEC1, TRAPPC2, ADAMTSL3, RNFT2, ZBTB25, FBXO15, HINFP, ZNF527, CCDC200, USP5, GLB1L3, CCL16, EFCAB6, FAM168B,
PKD2L2, MINK1, ZNF37BP, CCDC158, TRAF7, GPR82, CYP4F8, ZNF471, NIM1K, MTFMT, SCLY, PRPF19, OLA1P2, NPAP1, ZNF726, BCL2L15, GADL1, SEPTIN14, PAAF1, ZNF626, GVQW1, MAP3K15, MYLK3, TTC7B, MDS2,
WDPCP, MRLN, MEIOC, ZKSCAN3, KCNG4, COX18, NOS2P3, LYRM7, MTND4P30, TAOK2, ZNF500, OTUD6A, DCDC1, ZNF684, ZNF670-ZNF695, SLC9B1, FAM9B, SGK3, RPP14, MDM4, ZNF37A, MSH5, CROCCP3, METTL6, AP1S3
